Organism: Homo sapiens
Source: miEAA, NPInter mature

microRNAs (14):
- hsa-miR-1180-3p
- hsa-miR-30e-3p
- hsa-miR-1323
- hsa-miR-299-3p
- hsa-miR-337-3p
- hsa-miR-28-3p
- hsa-miR-495-3p
- hsa-miR-2276-3p
- hsa-miR-30d-3p
- hsa-miR-5688
- hsa-miR-600
- hsa-miR-548o-3p
- hsa-miR-492
- hsa-miR-30b-3p

microRNA set: MPHOSPH8
